sphingolipidosis
Homo sapiens, DISEASES (Jensen lab), knowledge channel; confidence from 1 to 5

A lipid storage disease characterized by functional deficiencies in the enzymes needed for lysosomal degradation of sphingolipid substrates.

Identifier: DOID:1927
Synonyms: sphingolipidoses; sphingolipid storage disease; sphingolipid storage diseases
Parent terms: is a Lysosomal Storage Diseases, Nervous System; is a lipid storage disease
Child terms with annotated genes: mucosulfatidosis (1); Farber lipogranulomatosis (1); metachromatic leukodystrophy (4); Krabbe disease (1); Fabry disease (1); Niemann-Pick disease (3); Gaucher's disease (2); gangliosidosis (5); Sulfatidosis (4)

Genes annotated directly (3):
- GLA (galactosidase alpha): confidence 5, MedlinePlus
- ARSB (arylsulfatase B): confidence 4, UniProtKB-KW
- GALC (galactosylceramidase): confidence 5, MedlinePlus

Genes annotated directly: confidence 5, MedlinePlus | confidence 4, UniProtKB-KW (11):
- ARSA (arylsulfatase A)
- GBA1 (glucosylceramidase beta 1)
- GLB1 (galactosidase beta 1)
- GM2A (ganglioside GM2 activator)
- HEXA (hexosaminidase subunit alpha)
- HEXB (hexosaminidase subunit beta)
- NPC1 (NPC intracellular cholesterol transporter 1)
- NPC2 (NPC intracellular cholesterol transporter 2)
- PSAP (prosaposin)
- SMPD1 (sphingomyelin phosphodiesterase 1)
- SUMF1 (sulfatase modifying factor 1)

Further genes annotated to more specific terms (1):
- ASAH1 (N-acylsphingosine amidohydrolase 1)
